# mitotic sister chromatid cohesion

Organism: Canis lupus familiaris
Source: Gene Ontology annotations
Aspect: biological process
Evidence codes: IBA biological aspect of ancestor; IEA electronic annotation

The cell cycle process in which the sister chromatids of a replicated chromosome are joined along the entire length of the chromosome, from their formation in S phase through metaphase during a mitotic cell cycle. This cohesion cycle is critical for high fidelity chromosome transmission.

Genes annotated directly: involved in, IEA (8):
POGZ, PDS5B, NIPBL, MAU2, DSCC1, HDAC8, PDS5A, HASPIN

Genes annotated directly: involved in, IBA; IEA (4):
CDCA5, ESCO1, ESCO2, NAA50

Further genes annotated to more specific terms (2):
SGO1, SGO2

Identifier: GO:0007064
Parent terms: is a sister chromatid cohesion
Child terms with annotated genes: establishment of mitotic sister chromatid cohesion (2); maintenance of mitotic sister chromatid cohesion (2); mitotic sister chromatid cohesion, centromeric (3)
